isolated microphthalmia 6
Mus musculus, Alliance of Genome Resources disease annotations

An isolated microphthalmia characterized by autosomal recessive inheritance reduction in eye size that is restricted to the posterior segment of the eye, extreme hyperopia, and short axial length that has material basis in homozygous or compound heterozygous mutation in the PRSS56 gene on chromosome 2q37.

Identifier: DOID:0060835
Synonyms: MCOP6; posterior nonsyndromic microphthalmia; PRSS56-RELATED CONDITION
Parent terms: is a autosomal recessive disease; is a isolated microphthalmia
Evidence codes: IEA electronic annotation; TAS traceable author statement

Associated genes (1):
- Prss56 (serine protease 56): implicated, TAS (Prss56<glcr4>) PMID:21532570; TAS (Prss56<em2(IMPC)J>) PMID:40154727 | implicated via orthology, IEA based on PRSS56 (Hsa)
